# negative regulation of chaperone-mediated protein folding (GO:1903645)

Organism: Homo sapiens
Source: miEAA, GO Annotations indirect mature

microRNAs (42):
- hsa-miR-125a-5p
- hsa-miR-6880-5p
- hsa-miR-665
- hsa-miR-6849-3p
- hsa-miR-1227-3p
- hsa-miR-6516-5p
- hsa-miR-26b-5p
- hsa-miR-6499-3p
- hsa-miR-615-3p
- hsa-miR-558
- hsa-miR-6720-5p
- hsa-miR-4768-3p
- hsa-miR-4267
- hsa-miR-4268
- hsa-let-7b-5p
- hsa-miR-7847-3p
- hsa-miR-3689d
- hsa-miR-219b-3p
- hsa-miR-3160-3p
- hsa-miR-6134
- hsa-miR-550b-2-5p
- hsa-miR-302f
- hsa-miR-6736-3p
- hsa-miR-545-3p
- hsa-miR-3664-3p
- hsa-miR-7977
- hsa-miR-7703
- hsa-miR-4252
- hsa-miR-186-5p
- hsa-miR-4487
- hsa-miR-1247-3p
- hsa-miR-508-5p
- hsa-miR-4695-5p
- hsa-miR-6851-5p
- hsa-miR-6799-5p
- hsa-miR-766-3p
- hsa-miR-6512-3p
- hsa-miR-5186
- hsa-miR-4433a-3p
- hsa-miR-4793-3p
- hsa-miR-3686
- hsa-miR-455-3p
